Organism: Homo sapiens
Source: Gene Ontology annotations
Aspect: biological process
Evidence codes: IEA electronic annotation; ISS sequence or structural similarity

Genes annotated directly (4):
- ZDHHC21 (zDHHC palmitoyltransferase 21): involved in, ISS; IEA
- ADRA2B (adrenoceptor alpha 2B): involved in, IEA
- MAP2K1 (mitogen-activated protein kinase kinase 1): involved in, IEA
- ATP2B1 (ATPase plasma membrane Ca2+ transporting 1): involved in, ISS; IEA

Further genes annotated to more specific terms (7):
- STUB1 (STIP1 homology and U-box containing protein 1)
- OXGR1 (oxoglutarate receptor 1)
- MIR21 (microRNA 21)
- DOCK5 (dedicator of cytokinesis 5)
- CALHM5 (calcium homeostasis modulator family member 5)
- MYLK (myosin light chain kinase)
- DOCK4 (dedicator of cytokinesis 4)

GO term: regulation of vascular associated smooth muscle contraction
Any process that increases the frequency, rate or extent of vascular smooth muscle contraction.
Identifier: GO:0003056
Synonyms: regulation of vascular smooth muscle contraction
Parent terms: is a regulation of smooth muscle contraction; is a regulation of vasoconstriction
Regulates: regulates vascular associated smooth muscle contraction
Child terms with annotated genes: negative regulation of vascular associated smooth muscle contraction (3); positive regulation of vascular associated smooth muscle contraction (3); regulation of artery smooth muscle contraction (1)
